Set: KEGG_MEDICUS_REFERENCE_INTEGRIN_ALPHA4BETA1_SIGNALING
Species: Homo sapiens
Database: MSigDB 2026.2.Hs, KEGG MEDICUS pathways
Description: Pathway Definition from KEGG: (VCAM1,ICAM4,MADCAM1,FN1,OPN,THBS) -> ITGA4+ITGB1 -> (Adaptor,FAK,Src). Integrin alpha4beta1 signaling. Pathway ID: N01921. Pathway type: Reference. Pathway class: nt06548 Integrin signaling.
Exact source: N01921

Members (30):
- THBS3 (thrombospondin 3)
- FN1 (fibronectin 1)
- FERMT1 (FERM domain containing kindlin 1)
- ICAM4 (intercellular adhesion molecule 4 (Landsteiner-Wiener blood group))
- VCL (vinculin)
- LIMS2 (LIM zinc finger domain containing 2)
- FLNB (filamin B)
- FERMT3 (FERM domain containing kindlin 3)
- VCAM1 (vascular cell adhesion molecule 1)
- TLN2 (talin 2)
- LIMS1 (LIM zinc finger domain containing 1)
- THBS2 (thrombospondin 2)
- SRC (SRC proto-oncogene, non-receptor tyrosine kinase)
- PXN (paxillin)
- FERMT2 (FERM domain containing kindlin 2)
- SPP1 (secreted phosphoprotein 1)
- PTK2 (protein tyrosine kinase 2)
- ITGA4 (integrin subunit alpha 4)
- THBS4 (thrombospondin 4)
- ACTN4 (actinin alpha 4)
- ACTN1 (actinin alpha 1)
- ITGB1 (integrin subunit beta 1)
- COMP (cartilage oligomeric matrix protein)
- FLNA (filamin A)
- THBS1 (thrombospondin 1)
- TLN1 (talin 1)
- PARVG (parvin gamma)
- MADCAM1 (mucosal vascular addressin cell adhesion molecule 1)
- PARVB (parvin beta)
- PARVA (parvin alpha)
